Organism: Canis lupus familiaris
Source: Gene Ontology annotations
Aspect: molecular function
Evidence codes: IBA biological aspect of ancestor; IEA electronic annotation

Genes annotated directly (4):
- GLT8D1 (glycosyltransferase 8 domain containing 1): enables, IBA
- GLT8D2 (glycosyltransferase 8 domain containing 2): enables, IBA
- POGLUT2 (protein O-glucosyltransferase 2): enables, IBA; IEA
- POGLUT3 (protein O-glucosyltransferase 3): enables, IBA; IEA

Genes annotated directly: enables, IEA (4):
- ALG6 (ALG6 alpha-1,3-glucosyltransferase)
- GBA1 (glucosylceramidase beta 1)
- GBA2 (glucosylceramidase beta 2)
- POGLUT1 (protein O-glucosyltransferase 1)

Further genes annotated to more specific terms (12):
ALG10, ALG5, ALG8, GYG1, GYG2, GYS1, GYS2, PLOD3, UGCG, UGGT1, UGGT2, UGT3A2

GO term: glucosyltransferase activity
Catalysis of the transfer of a glucosyl group to an acceptor molecule, typically another carbohydrate or a lipid.
Identifier: GO:0046527
Parent terms: is a hexosyltransferase activity
Child terms with annotated genes: dolichyl-phosphate-glucose-glycolipid alpha-glucosyltransferase activity (3); procollagen glucosyltransferase activity (1); alpha-1,4-glucan glucosyltransferase (NDP-glucose donor) activity (2); UDP-glucosyltransferase activity (12)
